thymus thin fibrous capsule
Mus musculus, Alliance of Genome Resources curated wild-type expression

Identifier: EMAPA:19306
Parent terms: part of thymus
Aspect: anatomical structure

Genes expressed here (6):
- Adamts5 (ADAM metallopeptidase with thrombospondin type 1 motif 5): (TS28, knock-in reporter)
- Clptm1 (cleft lip and palate associated transmembrane protein 1): (TS28, immunohistochemistry) PMID:7547685
- Ppm1g (protein phosphatase 1G (formerly 2C), magnesium-dependent, gamma isoform): (TS28, knock-in reporter)
- Smoc2 (SPARC related modular calcium binding 2): (TS28, immunohistochemistry) PMID:18582461
- Tgfbr1 (transforming growth factor, beta receptor I): (TS28, knock-in reporter)
- Tnc (tenascin C): (TS28, immunohistochemistry) PMID:7687262
